# h2afy

Organism: Homo sapiens
Source: Harmonizome dataset GeneRIF Biological Term Annotations
Set type: biological term
Association: gene-biological term associations from literature-supported statements describing functions of genes
Measurement: association by literature curation

H2A histone family, member Y. Histones are basic nuclear proteins that are responsible for the nucleosome structure of the chromosomal fiber in eukaryotes. Nucleosomes consist of approximately 146 bp of DNA wrapped around a histone octamer composed of pairs of each of the four core histones (H2A, H2B, H3, and H4). The chromatin fiber is further compacted through the interaction of a linker histone, H1, with the DNA between the nucleosomes to form higher order chromatin structures. This gene encodes a member of the histone H2A family. It replaces conventional H2A histones in a subset of nucleosomes where it represses transcription and participates in stable X chromosome inactivation. Alternative splicing results in multiple transcript variants encoding different isoforms. [provided by RefSeq, Jul 2008] (NCBI Entrez Gene Database, 9555)

Genes (2):
- MACROH2A1 (macroH2A.1 histone)
- PITX1 (paired like homeodomain 1)
